GO0003214 cardiac left ventricle morphogenesis
Homo sapiens, miEAA, miRWalk GO mature

microRNAs (27):
hsa-miR-24-3p, hsa-miR-155-5p, hsa-miR-18a-5p, hsa-miR-124-3p, hsa-miR-34c-5p, hsa-miR-30a-5p, hsa-miR-17-5p, hsa-let-7b-5p, hsa-miR-129-5p, hsa-miR-128-3p, hsa-miR-218-5p, hsa-miR-149-5p, hsa-miR-148b-3p, hsa-miR-10b-5p, hsa-miR-34a-5p, hsa-miR-744-5p, hsa-miR-335-5p, hsa-miR-375-3p, hsa-miR-144-3p, hsa-miR-27b-3p, hsa-miR-326, hsa-miR-181a-5p, hsa-let-7c-5p, hsa-miR-29a-3p, hsa-miR-449a,
hsa-miR-34b-3p, hsa-miR-23b-3p
